# PPM1G

Organism: Homo sapiens
Source: miEAA, NPInter mature

microRNAs (24):
hsa-miR-1-3p, hsa-miR-142-3p, hsa-miR-148a-3p, hsa-miR-186-3p, hsa-miR-1910-5p, hsa-miR-206, hsa-miR-2116-3p, hsa-miR-27a-3p, hsa-miR-27b-3p, hsa-miR-302a-3p, hsa-miR-3133, hsa-miR-340-3p, hsa-miR-365a-3p, hsa-miR-495-3p, hsa-miR-511-5p, hsa-miR-513a-3p, hsa-miR-532-3p, hsa-miR-548d-3p, hsa-miR-5590-3p, hsa-miR-561-3p, hsa-miR-613, hsa-miR-759, hsa-miR-877-3p, hsa-miR-938
